# uremia

Organism: Mus musculus
Source: Mouse Genome Informatics, Mammalian Phenotype annotations of single-gene genotypes
Further genes annotated only to more specific terms: 436

an excess of urea, creatinine, and other nitrogenous end products of protein and amino acid metabolism in the blood; usually indicative of kidney dysfunction

Genes whose perturbation gives this phenotype (7):
- Col4a3 (collagen, type IV, alpha 3): Col4a3<tm1Jhm>/Col4a3<tm1Jhm> PMID:8947561
- Col4a4 (collagen, type IV, alpha 4): Col4a4<m1Btlr>/Col4a4<m1Btlr>
- Pkd1 (polycystin 1, transient receptor potential channel interacting): Pkd1<tm1Shh>/Pkd1<tm1.1Pcha> PMID:23064367
- Slc3a1 (solute carrier family 3, member 1): Slc3a1<pbl>/Slc3a1<pbl> PMID:12923163
- Slc4a4 (solute carrier family 4 (anion exchanger), member 4): Slc4a4<tm1.1Slin>/Slc4a4<tm1.1Slin> PMID:21228764
- Umod (uromodulin): Umod<urehr4>/Umod<urehr4> PMID:19692485
- Uox (urate oxidase): Uox<tm1Bay>/Uox<tm1Bay> PMID:11316859

Identifier: MP:0009644
Synonyms: azotaemia; azotemia; uraemia
Parent terms: is a abnormal blood homeostasis
Child terms with annotated genes: increased circulating creatinine level (225); increased blood urea nitrogen level (302)
